# Becker muscular dystrophy

Organism: Mus musculus
Source: Alliance of Genome Resources disease annotations
Evidence codes: IEA electronic annotation; TAS traceable author statement

A muscular dystrophy that involves slowly worsening muscle weakness of the legs and pelvis, and has material basis in X-linked recessive inheritance of mutation in the dystrophin gene on chromosome Xp21.

Associated genes (1):
- Dmd (dystrophin, muscular dystrophy): implicated, TAS (Dmd<em2Rcn>) PMID:39099311; TAS (Dmd<mdx-3Cv>) PMID:7843915 | implicated via orthology, IEA based on DMD (Hsa)

Identifier: DOID:9883
Synonyms: Becker's muscular dystrophy; benign congenital myopathy; benign pseudohypertrophic muscular dystrophy; BMD; muscular dystrophy, Becker type; pseudohypertrophic progressive muscular dystrophy, Becker type
Parent terms: is a muscular dystrophy
